microRNA set: CCAGUGU
Species: Rattus norvegicus
Database: miEAA, miRBase Seed family mature

microRNAs (1):
- rno-miR-199a-5p
